Transcription factor: ZNF880 (zinc finger protein 880)
Species: Homo sapiens
Database: ChEA3 tissue library, innate immunity
Content: genes co-expressed with the factor in samples of this tissue

Co-expressed genes (300):
PDE6B, ZNF875, ARIH2OS, BNIP3P37, KIF19, RORC, C5orf63, ZCWPW1, ARSL, MYNN, ZNF429, LDLRAD1, SNX29P2, RPL7AP4, SLC6A11, SHLD1, STAMBPL1, ADARB2, RP11-536C10.12, WNT9B, USP9YP4, RPL7P6, ANKUB1, NANOGNB, FARS2,
RPS4XP16, COX11, DPY19L1P1, RP1-217P22.2, DUXAP7, AC005176.2, CTC-308K20.3, ZNF490, TPTE2P6, CDC42SE2, MTO1, CTD-2026D20.3, MCEE, RP11-218F4.2, FADS6, SLC6A20, APOBEC3D, SDR42E1, CD300LD, CCDC148, PPP2R5C, ODAD2, CCL28, RPH3AL, AC007163.1,
AZGP1, RAD51D, ZNF486, MYCBPAP, LYRM7, ACTG1P9, RPS26P3, NGLY1, PRORY, AC002429.5, CTC-281F24.3, CTD-2245F17.3, RPS3P7, IGLL5, ZNF799, RPS3AP5, RASSF9, GLB1L3, RP11-644F5.10, TMEM128, SH2D6, RP11-290L7.5, KBTBD12, INSL6, MAB21L4,
OR10V3P, FAM178B, IGLC1, TMEM105, C1QTNF2, RWDD2B, DNAAF6, MED21, MRPS14, PNLIPRP1, DMAC2L, NUGGC, RAB2B, PCDHGA6, ABCB7, AC105339.1, CFAP418, ACKR2, NUP43, QNG1, RP11-291L19.1, ZNF141, STPG1, DET1, ZNF701,
RP11-490K7.4, PCDHGA8, MS4A10, THAP12P7, ZNF542P, OR6M1, RP11-515E23.1, RP11-531F16.3, DNAH2, ADAM1B, FNBP1P1, FABP2, TERB2, CPLX4, ZNF665, KIN, PRELID2, ING3, MGP, INGX, ZNF383, STEEP1, AC005255.3, ZNF528, C14orf93,
SIGLEC8, SLC25A21, ZG16, ALDOAP2, TTC16, COPZ1, RPL35P4, AL022578.1, ANKRD65, CYP2B6, ASIC4, RPL21P135, TATDN3, UIMC1, WI2-89927D4.1, ORC2, ZNF765, RP1-95L4.3, RGS22, RPS4XP13, IGHV5-78, ASB15, PPIAL4E, RP11-266K4.1, TMC2,
CACNA1F, SMU1, RAP1GDS1, RBM44, PPHLN1, EEF1A1P42, KLHL11, ZNF350, PATL2, RP11-264F23.1, RP1-128O3.5, GUSBP2, RP11-193E15.4, PATJ, ANGPTL1, ABRAXAS1, MRPL50, RPL23AP57, ZNF567, EFCAB6, ZNF461, COX6B1P1, AC092106.1, RP11-390M11.1, HERPUD1,
MROH8, RP11-493E3.1, IGLV2-14, ZNF555, CYP3A43, TCEANC, HRH4, RP3-449O17.1, RP11-422P24.9, POP5, TMEM87A, ACSM6, ENPP3, HSPE1P10, LGALS9B, OLAH, SNAP23, CXCR5, EPPIN, CENPL, DEFB108B, MRPS18AP1, RP3-406A7.3, CAT, C2orf81,
THG1L, SLC25A41, AC012066.1, DTD2, RP11-118H4.1, TDP1, RPL36AP26, RP11-140L24.3, ATP6V1G1P6, ZNF790, RPL34P1, RP11-104C4.6, FCF1P5, AC016582.2, RP1-138B7.4, SLC25A45, SEPTIN12, RP11-404K5.1, WARS2, TBCK, AC017035.2, RPS3AP50, CYCSP38, RP11-51L5.3, PGAM1P12,
RP4-701O16.5, CYCSP27, DAZAP2P1, CNOT2, RP11-294C11.5, CYCSP1, RPL30P7, MRE11, OR10G3, C6orf141, PATE4, RP13-483F6.2, AP006285.1, AP006285.2, GOLGA8G, RP11-133L14.2, AC092638.2, FAM153A, SLC38A8, CYCSP48, LRRC41, AC092106.2, CDKAL1, METTL24, RP11-758G22.1,
CEACAM1, CTD-2301A4.1, ADIPOR1P2, ZNF626, RP11-44M6.3, AC096775.2, SLC16A12, SPAG11B, GPR142, SHPRH, UGT2B4, CH17-39B16.2, RP1-19N1.1, MTND4LP5, ZNF557, PPP5D1P, RP11-497J7.2, IGHV1-69, EIF4BP5, ZNF681, MSMP, SERF1A, XPNPEP2, UNGP1, TAS2R50,
UTP6, RP11-362I1.2, PGPEP1L, RP11-592N21.1, CYP4A11, RP11-732A19.1, POC5, BCAS4, AC079250.1, CAPZA1, TMEM209, SCN7A, PPIAP25, POLK, SLC13A4, CYP2B7P, RP1-152L7.9, CCDC91, RPL31P7, RP11-118D22.3, TXNL1P1, ADAMTS7P4, THAP6, IGHV1-18, AC013439.4
